Organism: Homo sapiens
Source: RegNetwork

Targets (2):
EP300 MDM2

Regulator: JMY (junction mediating and regulatory protein, p53 cofactor)
